Organism: Homo sapiens
Source: Enrichr library HMDB Metabolites
Set type: enzymes and proteins linked to a metabolite
Resource: http://www.hmdb.ca/downloads

Genes (13):
DKFZP451B1115, DKFZP451P0819, ESCO1, GDE1, GK, GK2, GK3, GK5, GPAM, GPD1, GPD1L, GPD2, PGS1

Gene set: Glycerol 3-phosphate (HMDB00126)
